GO term: 3-deoxy-7-phosphoheptulonate synthase activity
Species: Saccharomyces cerevisiae S288C
Database: Gene Ontology annotations
Description: Catalysis of the reaction: D-erythrose 4-phosphate + H2O + phosphoenolpyruvate = 7-phospho-2-dehydro-3-deoxy-D-arabino-heptonate + phosphate.
Identifier: GO:0003849
Synonyms: 2-dehydro-3-deoxyphosphoheptonate aldolase activity
Parent terms: is a transferase activity, transferring alkyl or aryl (other than methyl) groups
Aspect: molecular function
Evidence codes: IBA biological aspect of ancestor; IDA direct assay; IEA electronic annotation; RCA reviewed computational analysis

Genes annotated directly (2):
- ARO3 (3-deoxy-7-phosphoheptulonate synthase ARO3): enables, IDA PMID:2880280; IEA; IBA; RCA (part of chorismate metabolic process; occurs in cytosol; has input water; has input D-erythrose 4-phosphate(2-); has input phosphonatoenolpyruvate); 2 more
- ARO4 (3-deoxy-7-phosphoheptulonate synthase ARO4): enables, IDA PMID:2880280; IEA; IBA; RCA (part of chorismate metabolic process; occurs in cytosol; has input water; has input D-erythrose 4-phosphate(2-); has input phosphonatoenolpyruvate); 2 more
